Organism: Mus musculus
Source: Mouse Genome Informatics, Mammalian Phenotype annotations of single-gene genotypes

Genes whose perturbation gives this phenotype (24):
- C1ra (complement component 1, r subcomponent A): C1ra<tm1.1(KOMP)Vlcg>/C1ra<tm1.1(KOMP)Vlcg>
- Nkx2-1 (NK2 homeobox 1): Nkx2-1<tm1Shk>/Nkx2-1<tm1Shk> PMID:10208743
- Cftr (CF transmembrane conductance regulator): Cftr<tm1Unc>/Cftr<tm1Unc> PMID:1380723
- Cpt2 (carnitine palmitoyltransferase 2): Cpt2<tm1b(KOMP)Wtsi>/Cpt2<tm1b(KOMP)Wtsi>
- Traf4 (TNF receptor associated factor 4): Traf4<tm1Mrio>/Traf4<tm1Mrio> PMID:11943846
- Ano1 (anoctamin 1, calcium activated chloride channel): Ano1<tm1Bdh>/Ano1<tm1Bdh> PMID:18585372
- Trps1 (transcriptional repressor GATA binding 1): Trps1<tm1Ymur>/Trps1<tm1Ymur> PMID:17997399
- Bmper (BMP-binding endothelial regulator): Bmper<tm1Emdr>/Bmper<tm1Emdr> PMID:18789316
- Grb10 (growth factor receptor bound protein 10): Grb10<Gt(Betageo)1Ward>/Grb10<+> PMID:12829789
- Hoxa3 (homeobox A3): Hoxa3<tm1Mrc>/Hoxa3<tm1Mrc> PMID:20498049
- Naa10 (N(alpha)-acetyltransferase 10, NatA catalytic subunit): Naa10<em1(IMPC)Mbp>/Naa10<em1(IMPC)Mbp>
- Notum (notum palmitoleoyl-protein carboxylesterase): Notum<em150Sinn>/Notum<em150Sinn> PMID:29428562
- Fstl1 (follistatin-like 1): Fstl1<tm1.1Ning>/Fstl1<tm1.1Ning> PMID:21482757
- Ift172 (intraflagellar transport 172): Ift172<avc1>/Ift172<avc1> PMID:21653639
- Mmp15 (matrix metallopeptidase 15): Mmp15<tm1b(KOMP)Wtsi>/Mmp15<tm1b(KOMP)Wtsi>
- Krt14 (keratin 14): Krt14<tm1Efu>/Krt14<tm1Efu> PMID:7539810
- Hoxa5 (homeobox A5): Hoxa5<tm1Rob>/Hoxa5<tm1Rob> PMID:9441679
- Pou2af2 (POU domain, class 2, associating factor 2): Pou2af2<em1Crva>/Pou2af2<em1Crva> PMID:35576971
- Ift27 (intraflagellar transport 27): Ift27<tm1b(EUCOMM)Hmgu>/Ift27<tm1b(EUCOMM)Hmgu> PMID:25446516
- Mogs (mannosyl-oligosaccharide glucosidase): Mogs<tm1(KOMP)Vlcg>/Mogs<+>
- Plg (plasminogen): Plg<tm1Jld>/Plg<tm1Jld> PMID:8929539
- Fbxw9 (F-box and WD-40 domain protein 9): Fbxw9<tm1a(EUCOMM)Wtsi>/Fbxw9<tm1a(EUCOMM)Wtsi>
- Plau (plasminogen activator, urokinase): Plau<tm1Mlg>/Plau<tm1Mlg> PMID:20466854
- Ipo7 (importin 7): Ipo7<em1(IMPC)Mbp>/Ipo7<+>

Further genes annotated to more specific terms (59):
Acan, Afap1l2, Aldh1a2, Arsb, Atmin, b2b1941Clo, Cacna1h, cb, Cc2d2a, Ccno, Cfap54, Chrd, Col11a1, Cplane2, Dnaaf2, Drc4, Dsg3, Dync2h1, Efnb2, Enkd1, Fbn1, Fgf10, Fgfr2, Foxc1, Foxp4,
Fuz, Gas2l2, Gli2, Gmnc, Kif19a, Kl, lec, Mcidas, Mgp, Nog, Npas3, Pax9, Pbx1, Pcsk5, Pdcd6ip, Qsox1, Rara, Rarg, Rdh10, Rspo2, Shh, Sox2, Sox4, Sox9, Tbc1d32,
Tekt2, Trp63, Ttll1, Vdac3, Wdpcp, Wdr35, Wnt5a, Zfhx4, Zmynd10

Phenotype: abnormal trachea morphology
any structural anomaly of the tube descending from the larynx and branching into the right and left main bronchi
Identifier: MP:0002282
Parent terms: is a abnormal respiratory system morphology
Child terms with annotated genes: abnormal tracheal smooth muscle morphology (3); abnormal tracheal ciliated epithelium morphology (21); abnormal tracheal cartilage morphology (27); tracheoesophageal fistula (17); small trachea (6); trachea stenosis (6); absent trachea (2); abnormal trachea submucosa morphology (2); abnormal trachea development (6); trachea occlusion (2); trachea fibrosis (1)
